breast-ovarian cancer, familial, susceptibility to, 2
Homo sapiens, GenCC gene-disease validity submissions

Identifier: MONDO:0012933

Genes (1):
- BRCA2 (BRCA2 DNA repair associated): definitive (autosomal dominant, Ambry Genetics); strong (autosomal dominant, Genomics England PanelApp); strong (autosomal dominant, Labcorp Genetics (formerly Invitae)) PMID:8091231 PMID:8644738
